Interleukin-18
Homo sapiens, Enrichr library PhenGenI Association 2021

Set type: genes mapped to variants associated with a trait
Resource: https://www.ncbi.nlm.nih.gov/gap/phegeni

Genes (51):
ATP2B2, BCO2, BNIP3P17, BNIP3P20, CENPC, DCN, DPY30, EHBP1, EIF3LP1, ENO1P1, ENSAP2, GAPDHP72, GBE1, GMCL1, HCG27, HLA-B, HNRNPA1P4, HRH4, HULC, IL18, JARID2, KITLG, LGALS8, LINC00499, LINC01619,
MIR3659, MIR3688-2, MTND2P7, MTRNR2L3, NOCT, OFCC1, PCDH9, PIEZO2, PRR16, RAC1P1, RAE1, RALYL, RPL23AP62, RPS14P7, RPS23P3, SDHD, SLC23A2, SPAST, SRD5A2, ST13P10, ST3GAL1, TBXT, TEX12, TMTC3, TUBB6P1,
WASF5P
